Set: PMC1894978__F5
Species: Homo sapiens
Database: Harmonizome dataset PFOCR Pathway Figure Associations 2024
Description: The secretory pathway under different ER stress conditions (t-PA secretion, tunicamycin and DTT) together with examples of genes that are transcriptionally induced or repressed (Pathway Figure Optical Character Recognition, )
Study: PMC1894978
Link: https://pfocr.wikipathways.org/figures/PMC1894978__F5.html
Set type: pathway
Association: protein-pathway associations extracted from figures in published literature
Measurement: association by literature curation

Genes (13):
- ALG2 (ALG2 alpha-1,3/1,6-mannosyltransferase)
- ALG3 (ALG3 alpha-1,3- mannosyltransferase)
- CHIA (chitinase acidic)
- DPM2 (dolichyl-phosphate mannosyltransferase subunit 2, regulatory)
- ERG28 (ergosterol biosynthesis 28 homolog)
- GAS1 (growth arrest specific 1)
- MNS1 (meiosis specific nuclear structural 1)
- RFT1 (RFT1 glycolipid translocator homolog)
- SEC63 (SEC63 protein translocation regulator)
- SELL (selectin L)
- SRP72 (signal recognition particle 72)
- USO1 (USO1 vesicle transport factor)
- WBP1 (WW domain binding protein 1)
